Organism: Homo sapiens
Source: MSigDB 2026.2.Hs, Human Phenotype Ontology

Members (705):
AARS1 AARS2 AASS ABCB11 ABCB4 ABCB6 ABCB7 ABHD12 ACBD5 ACBD6 ACTA1 ACTL6B ADA2 ADAMTS13 ADAR ADCY5 ADGRV1 ADH1C ADPRS ADRA2B AFG3L2 AHI1 AIFM1 ALDH18A1 ALS2
AMACR ANO10 ANO3 ANOS1 AP2M1 AP3B2 APC2 APTX AR ARL13B ARL3 ARMC9 ARSA ARX ASAH1 ASL ASNS ATCAY ATG7 ATM ATN1 ATP13A2 ATP1A2 ATP1A3 ATP2B3
ATP6AP2 ATP6V1A ATP7B ATP8B1 ATXN1 ATXN10 ATXN2 ATXN3 ATXN7 ATXN8 ATXN8OS B9D1 B9D2 BAZ1B BEAN1 BORCS8 BRAT1 BSCL2 BUD23 C19orf12 CA8 CACNA1A CACNA1B CACNA1C CACNA1E
CACNA1G CACNA1S CACNA2D1 CAMTA1 CAPRIN1 CARS1 CARS2 CASK CBY1 CC2D2A CCDC141 CCDC88C CD28 CDC42BPB CDH23 CDK19 CDKL5 CELF2 CEP104 CEP120 CEP126 CEP41 CHCHD10 CHCHD2 CHD2
CHD7 CIZ1 CLCN2 CLCN7 CLIP2 CLN5 CLPB CLTC CLTRN CMPK2 CNKSR2 CNTN2 COA7 COL6A3 COQ2 COQ4 COQ5 COQ8A COX18 CP CPA6 CPLANE1 CRAT CSPP1 CST3
CSTB CTC1 CTDP1 CTH CTLA4 CTNND2 CTSF CUL4B CWF19L1 CYB5R3 CYFIP2 CYP27A1 CYP7B1 DAB1 DALRD3 DARS2 DBR1 DCC DCTN1 DDC DDOST DEPDC5 DHDDS DLST DMXL2
DNAJC13 DNAJC19 DNAJC30 DNAJC6 DNM1 DNM1L DNMT1 DNMT3A DPAGT1 DPM1 DRD3 DUSP6 EEF1A2 EEFSEC EIF2AK2 EIF4G1 EIF4H ELFN1 ELN ELOVL1 ELOVL4 ELOVL5 EMX2 EPAS1 EPG5
EPRS1 ERCC2 ERCC3 ERCC4 ERCC5 ERCC6 ERCC8 ERLIN1 ERLIN2 FAM149B1 FARS2 FBXO28 FBXO7 FEZF1 FGF12 FGF13 FGF14 FGF17 FGF8 FGFR1 FH FKBP6 FLRT3 FLVCR1 FMR1
FOXG1 FRMPD4 FTL FUS FXN FZR1 GABBR2 GABRA1 GABRA2 GABRA3 GABRA5 GABRB2 GABRD GABRG2 GALC GALT GAMT GBA1 GBA2 GCDH GCH1 GCK GGT1 GIGYF2 GJA5
GJA8 GJB1 GJC2 GNAO1 GNE GOSR2 GPAA1 GPT2 GRIA3 GRIK2 GRIN1 GRIN2D GRM1 GRM7 GSS GTF2E2 GTF2H5 GTF2I GTF2IRD1 GTF2IRD2 GTF3C3 GTPBP1 GTPBP2 GUK1 HCN1
HESX1 HEXB HIBCH HIVEP2 HMBS HMGA2 HNF4A HPCA HPD HS6ST1 HSD17B4 HSPD1 HTRA2 HTT HYCC1 HYLS1 IFIH1 IFRD1 IFT74 IL17RD IMPDH2 INPP4A INPP5E ITM2B ITPA
ITPR1 IVD JAG1 JAM2 JPH3 KARS1 KATNIP KCNA1 KCNA2 KCNB1 KCNC1 KCNC2 KCNC3 KCND3 KCNH5 KCNJ10 KCNJ18 KCNK4 KCNN2 KDM6B KIAA0586 KIAA0753 KIF1B KIF1C KIF7
KLHL40 KLHL41 KMT2B KNSTRN LAMA1 LAMB1 LEMD2 LEMD3 LGI1 LIMK1 LMAN2L LMNB1 LMOD3 LNPK LRP12 LRPPRC LRRC7 LRRK2 LSM11 LSM7 LYST MAG MAL MAN1B1 MAOA
MAPT MARCHF6 MARS1 MAU2 MAX MDGA2 MDH2 MECP2 MED11 MEN1 METTL27 MFN2 MICU1 MKS1 MMAA MMACHC MME MORC2 MPLKIP MPZ MRE11 MRPL12 MRPS34 MSTO1 MT-ATP6
MT-ATP8 MT-CO1 MT-CO3 MT-CYB MT-ND1 MT-ND2 MT-ND4 MT-ND4L MT-ND5 MT-ND6 MT-TL1 MT-TL2 MT-TT MTFMT MYBPC1 MYH14 MYL2 MYO5A MYORG NAA60 NARS1 NAXE NCF1 NDNF NDRG1
NDUFS2 NEB NECAP1 NEFL NEMF NEU1 NEUROD2 NEXMIF NF1 NFASC NFE2L2 NGF NGLY1 NIPA1 NIT1 NKX2-1 NKX6-2 NOL3 NONO NOP56 NOTCH2NLC NPHP1 NPTX1 NR1H4 NR4A2
NSD1 NTNG1 NTNG2 NTRK2 NUS1 NUTM2B-AS1 OCA2 OFD1 OPA1 OPA3 OPHN1 OSTM1 OXR1 PACS2 PANK2 PARK7 PARS2 PCBD1 PCDH19 PDE10A PDE6D PDE8B PDGFB PDGFRB PDHA1
PDK3 PDYN PEX10 PEX16 PEX2 PEX6 PGAP1 PGK1 PHIP PI4KA PIBF1 PIGA PIGN PIGP PIGQ PIK3CA PIK3CD PIK3R5 PINK1 PITRM1 PLA2G6 PLP1 PMM2 PMP2 PMP22
PMPCA PNKP PNP PNPLA6 PODXL POLG POLG2 POLR1A POLR1C POLR3A POLR3B POU4F1 PPFIA3 PPP1R15B PPP2R2B PPP2R5C PPP3CA PRDX1 PRDX3 PRICKLE1 PRKAR1B PRKCG PRKN PRKRA PRNP
PROK2 PROKR2 PRORP PRPS1 PRRT2 PSAP PTEN PTPA PTRHD1 PTS PUS7 QDPR QRICH1 RAB32 RAB39B RAB3A RAB3GAP2 RAPGEF2 RARS1 RBSN REEP2 REPS1 RET RFC1 RFC2
RFC4 RHOBTB2 RILPL1 RLIM RNASEH2A RNASEH2B RNASEH2C RNF113A RNU12 RNU2-2 RNU7-1 RORA RPGRIP1L RPL10 RPS6KC1 RRM1 RRM2B RRP12 RTN2 SACS SAMD12 SAMHD1 SATB1 SBF2 SCARB2
SCN1A SCN1B SCN2A SCN3A SCN8A SCN9A SCO2 SCP2 SCYL1 SDHA SDHAF2 SDHB SDHC SDHD SEMA3A SEMA6B SETX SFXN4 SGCE SH3TC2 SIGMAR1 SIK1 SKOR2 SLC12A6 SLC13A5
SLC18A2 SLC19A3 SLC1A2 SLC1A3 SLC20A2 SLC25A11 SLC25A13 SLC25A22 SLC25A4 SLC25A46 SLC2A1 SLC30A10 SLC32A1 SLC38A3 SLC39A14 SLC39A4 SLC5A7 SLC6A1 SLC6A17 SLC6A19 SLC6A3 SLC9A1 SLC9A6 SMC1A SMG9
SMN1 SMN2 SNCA SNCAIP SNORD118 SNX10 SORD SOX10 SPEN SPG11 SPR SPRY4 SPTBN1 SPTBN2 SPTLC1 SPTLC2 SQSTM1 STARD7 STUB1 STX1A STX1B STXBP1 SUFU SYNE1 SYNGAP1
SYNJ1 SZT2 TACR3 TAF1 TARDBP TARS1 TAT TBC1D24 TBL2 TBP TCIRG1 TCTN1 TCTN2 TCTN3 TECR TENM4 TFG TGM6 TH THG1L THOC2 TIMM8A TK2 TMCO1 TMEM106B
TMEM127 TMEM216 TMEM218 TMEM222 TMEM231 TMEM237 TMEM240 TMEM270 TMEM63A TMEM63B TMEM67 TMEM70 TNFRSF1B TNFSF11 TNNT1 TNPO2 TNRC6A TOGARAM1 TOP3A TOPORS TOR1A TPI1 TPK1 TPP1 TPR
TRAK1 TRAPPC11 TRAPPC6B TREX1 TRIM8 TRIO TRMT2B TRMT5 TSFM TSHR TSPOAP1 TTC19 TTPA TTR TUBB4A TWNK UBA5 UBAP2L UBE3A UBE3C UBQLN2 UBR5 UCHL1 UFC1 UFSP2
UGGT1 UGT1A1 UNC13A UQCRC1 UROC1 VAMP1 VAPB VCP VHL VLDLR VPS13A VPS13C VPS13D VPS35 VPS37D VRK1 VWA3B WARS2 WDR11 WDR45 WDR81 WFS1 XPNPEP3 XPR1 YEATS2
YWHAG YY1 ZFR ZFYVE26 ZNF142

Set: HP_TREMOR
Tremor. An unintentional, oscillating to-and-fro muscle movement about a joint axis. [https://orcid.org/0000-0002-0736-9199, PMID:16344298, PMID:20589866]
Exact source: HP:0001337
